Organism: Mus musculus
Source: miEAA, GO Annotations indirect mature

microRNAs (11):
mmu-miR-466f-3p, mmu-miR-362-3p, mmu-miR-5135, mmu-miR-3089-5p, mmu-miR-329-3p, mmu-miR-1195, mmu-miR-1199-5p, mmu-miR-709, mmu-miR-335-3p, mmu-miR-298-5p, mmu-miR-466i-3p

microRNA set: pulmonary vein morphogenesis (GO:0060577)
